Lytechinus pictus: curated Gene Ontology annotations
Source: UniProt-GOA
Evidence codes: ISS sequence or structural similarity

ATP hydrolysis activity (molecular function, GO:0016887)
- P53465 (Actin, cytoskeletal 1): enables, ISS
- P53466 (Actin, cytoskeletal 2): enables, ISS
- Q25381 (Actin, muscle): enables, ISS
- Q25380 (Actin, cytoskeletal 4): enables, ISS
- Q25379 (Actin, cytoskeletal 3): enables, ISS

GTPase activity (molecular function, GO:0003924)
- P02553 (Tubulin alpha chain): enables, ISS
